Disease: adrenal carcinoma
Species: Xenopus laevis
Database: Alliance of Genome Resources disease annotations
Description: An adrenal cancer that is located in the cortex (steroid hormone-producing tissue) of the adrenal gland and that has material basis in abnormally proliferating cells derives from epithelial cells.
Identifier: DOID:3950
Synonyms: carcinoma of the adrenal gland
Parent terms: is a carcinoma; is a adrenal gland cancer
Evidence codes: IEA electronic annotation

Associated genes (2):
- ptn.L (pleiotrophin L homeolog): implicated via orthology, IEA based on PTN (Hsa)
- ptn.S (pleiotrophin S homeolog): implicated via orthology, IEA based on PTN (Hsa)
